# ZNF385B (zinc finger protein 385B)

Organism: Homo sapiens
Source: ChEA3 tissue library, lung
Content: genes co-expressed with the factor in samples of this tissue

Co-expressed genes (300):
SLCO4C1, ACADL, CTSH, SNX25, CPB2, PLA2G4F, LRRK2, DUOXA1, LAMP3, SFTA3, PEBP4, CDKL2, SDR16C5, NAPSA, ABCA3, FAM184A, CRTAC1, ALOX15B, SFTPD, MFSD2A, FMO5, SELENBP1, SLC46A2, LGI3, TMEM163,
SLC34A2, CACNA2D2, DUOX1, SFTA2, SFTPA1, ELAPOR2, HLF, AHCYL2, CYB5A, TMPRSS2, MAOA, GPD1L, PIP5K1B, FHDC1, HSD17B4, PARM1, C2, FLRT3, DRAM1, RASGRF1, SLC26A9, NPR1, TAPT1, CCT8P1, SECISBP2L,
FAM20A, LRP2BP, FCHO2, CD302, GSTA4, WIF1, SFTPB, SLC39A8, SNX30, USP54, HSD17B6, UNC13B, TMEM125, TCIM, F11, SCN1A, GKN2, RHOBTB2, ADGRF5, SLC27A3, HOPX, RP11-203P23.2, SGMS2, MCCC1, RMDN2,
ROS1, COBLL1, C4BPA, CXCL17, DHCR24, MTARC2, ANK3, IL6R, MUC1, EPB41L5, RNF145, PID1, SUSD2, RP11-206P5.2, SCTR, PDZD2, GSAP, GANC, TMEM87A, OCLN, SFTPA2, STEAP4, ITGB6, MMP28, ASAH1,
PIGA, B3GNT8, RPL3P13, WSB1, KIAA0408, GPC4, PLA2G1B, FNIP2, CLDN18, SDC4, CAT, CGNL1, AQP4, RBMY1KP, NECAB1, AKAP13, CYP2B7P, C1orf116, DLC1, ATP13A4, CLIC2, TTC39A, NPNT, NR3C2, PFKFB2,
MBIP, SELENOP, SFTPC, ATP8A1, RPS6KA2, SLC15A2, AGR3, MICAL2, PTPN13, SYNDIG1L, FAM13A, CFTR, CHIAP2, VEPH1, ATP2C2, NEBL, TMEM243, LPCAT1, MAGI3, WWC3, LRRC36, RAB17, CFI, CYBRD1, ZNF204P,
ESYT3, ECHDC1, SLPI, CHI3L2, AXIN2, CEBPA, ST3GAL5, CYP4Z1, SLC22A31, CMAHP, TFCP2L1, SYT15, MPP7, IL34, KCNJ8, MYO6, NEDD4L, RNASE1, SLC22A3, PPP1R13B, NHSL1, PPP2R5A, ARHGEF38, LNX2, MPZL2,
ACOXL, HHIP, TACC2, SEMA4A, LMO7, IL20RA, FOLR1, HOXD1, RP13-213K19.1, C1orf21, AASS, ETV1, LMO3, MUC15, STX19, NOD1, CNR1, BKGD, UBL3, RPL13AP17, CYP4B1, SLC19A2, NEDD9, PLXNA2, LONRF3,
PMM1, EMP2, CAPN3, NDNF, STXBP1, MTRR, MECOM, TMEM63B, MYO5C, PRR15L, COL4A3, ATP8B5P, RNF180, ANKRD29, PIGR, BMP2, NKX2-1, MACROD2, RAB11FIP1, TMT1A, C11orf96, PGC, PLA2G12B, NR0B2, SPRY4,
CYP4Z2P, IFT57, GRAMD2A, ATP11A, HYAL1, GNAQ, SYBU, ARHGAP31, SLC22A15, AC084290.2, LRP2, RNF128, GGT3P, CALCOCO1, AK1, ABCC6, CTSO, C4A, LTA4H, KCNS3, ADGRD1, MEGF9, CRY2, HSD17B11, LIMCH1,
ZDHHC3, CFAP221, ANKRD6, IRX2, MYBPHL, AC008132.14, MRPL42P2, ARFGEF3, LPL, ZFAND5, SERPINA1, SPTSSA, MID1IP1, TSPAN12, PRKCZ, AGTR2, NUDT16, CACHD1, PRKAR1A, SORT1, JUN, NPC2, LTO1P1, WWC2, AC007325.2,
DMBT1, STX12, FRY, SPRING1, CLIC5, CCDC141, SH3YL1, RBPMS, LMTK1, TRIB1, FEM1C, CPM, TXNDC11, RGS16, SACM1L, RUFY3, ACSS3, RAI2, ALDH2, TNS2, ID4, TNS1, TDRD10, NTN4, AQP1
